PURB (purine rich element binding protein B)
Homo sapiens, ChEA3 tissue library, muscle

Content: genes co-expressed with the factor in samples of this tissue

Co-expressed genes (300):
KIF5B, CDK5R1, NES, HEYL, MOB1B, ITGA6, VASH2, RASSF4, ELAVL2, MRAS, CCNY, DCLK1, LDLRAD3, MEGF10, CLIC4, CHRNA1, CDH15, CCDC54, HHAT, SPATS2L, PRUNE2, AGPAT5, TAS1R1, WWTR1, TUBA1A,
MYMK, BCAS1, MAP1A, GPR153, MICAL1, ADGRA1, RASA1, IGFBPL1, MAP3K7, MACF1, KCNH1, CH507-42P11.2, CORO7, EXOG, PRKX, KLF5, JAM3, CHIT1, TTC24, F13A1, ENO1P2, ST8SIA2, KRT80, ANKRD10, THSD1,
TMEM169, LZTS1, SHF, FOLR1, GRAMD2B, HES6, SYTL2, CEACAM16, NCAM1, TAMALIN, FCHSD2, GPSM2, MYCL, PLEKHG5, PKP1, PIPOX, FADS3, PACSIN1, LSP1, CCDC88A, CD82, RAB15, MTSS2, CTD-2195M15.1, DBH,
AQP3, AZIN2, ASH2LP1, KIAA1549, MYOG, ZNF668, TUBB6, OLFML2A, STARD13, EXOC5, MMP11, CHST15, PNPLA3, LMO7, CASP3, ABLIM3, CCNG2, DLL1, ADORA1, GALNT7, IFFO1, AGPS, LFNG, HTR3E, SEMA4C,
PALLD, AC006130.4, AC010878.3, PCGF3, OLFML2B, SOX11, KCNA10, AC013264.1, ZBTB7C, CDV3, JPT1, DOK3, DYNC1LI2, CH507-42P11.8, DDX5, MYBPH, PGBD5, LIMS1, GPC2, CLSTN2, MAP3K7CL, ARHGEF2, MAT2A, DMBT1, ARNT2,
C6orf15, FMNL1, CSGALNACT2, RASGRF1, CHD3, IGLVI-63, SYT8, SHISA2, GNAZ, ADGRG5, ADAMTS7P3, NCBP2, JAM2, PLEKHG7, CDK18, SYNCRIP, RP1-302G2.5, FLVCR2, RP11-386I14.3, CASS4, PPM1F, SOX8, B3GALT2, UTS2R, EGLN3,
MFSD2A, KLF12, ZNF300, IL6RP1, AC009237.17, AC009238.7, FAM20B, FMN1, RAPSN, NTM, STYK1, ADAM17, SARDH, C10orf55, DYNC1I2, SHD, DLG1, PDGFC, DEPDC7, CNN3, RTN4, DNAJB4, WDFY2, IGSF23, ITGA4,
MAMDC2, CYRIA, LCE3A, UBTD2, GOLGA8B, C1QL4, TTC9, NCBP1, GASK1B, RAPH1, NBPF26, CDH13, NCKAP5L, SERPINB12, ABHD2, SETD7, AIRE, RSPH1, VDR, RUNX2, SIK1, CDK6, CDC73, CERKL, EIF2AP4,
AIF1L, TM9SF3, STK38, VPS37B, USP12, RGMB, CELF2, TMX3, TRAM1L1, DIMT1, MPRIP, SKP2, TRIO, UBE2Q2, CTNNA1, PCDHB12, TNFRSF25, RP1-186E20.1, EMB, SRSF6, CMTR2, AJUBA, ZEB2, SEPTIN11, DTX4,
CKAP2, DOCK9, TP53BP1, KIF2A, PLXNA1, TBCEL, CHST3, SOCS4, PCDHB7, SCN8A, NIN, PDLIM4, LANCL2, C5orf24, PPP1R14B, INPPL1, TTLL7, IL20RA, WDR5, RUNX1, FGFR4, USP17L1, SMC6, STK17B, PCDHB18P,
TRAF4, TMEM72, RTL10, PTPN12, ACTR3, SPARC, RC3H2, TRAK2, SRPK2, ITGA7, C1GALT1, CXXC5, ZNF699, PLIN3, EBF3, FAM3C, UCK2, VPS36, MAN2A1, ATAT1, VGLL3, CHRD, ADAMTS14, PPM1E, PRR5,
PARVA, EIF4G2, MYO5A, DCAF17, SORT1, MTX3, PEA15, LRRN1, PLAU, MSI2, S100A16, ARHGAP12, L1CAM, CDK2AP1, KLHL2, ANXA6, CH507-9B2.2, PON2, FTSJ1, SLF2, SRP68P3, CYB5B, SLC44A3, ZMAT3, KREMEN2
